NCIH2172
Homo sapiens, Harmonizome dataset DepMap CRISPR Gene Dependency

Non-Small Cell Lung Cancer cell line (Cancer Dependency Map)

Link: https://depmap.org/portal/cell_line/ACH-000924
Set type: cell line
Association: gene-cell line associations by sensitivity of cell line to gene knockdown
Measurement: relative cell proliferation

Genes (292):
ALDH8A1 POU1F1 VGLL3 CADM2 ANGPTL2 CALM1 PPTC7 DNAJC21 DIO3 TACO1 OR4C13 GHITM DYNLRB2 C1QTNF8 HMMR HDAC4 SLC2A11 C6orf136 ADNP2 SEMA6D ZNF787 RNH1 LRRC3 SLC25A46 SIGLEC8
NR2C2 SPG7 ZFAT TPCN1 RBFOX1 KLHL12 ZNF417 ARMCX1 TAAR8 SLC2A12 UBE2G1 KIF15 TAAR6 CLUH CGNL1 MIEF1 ZNF841 GTPBP10 POU4F2 MAP7 RTL8C CC2D1A CLPX DLGAP5 SURF1
PUS1 MPV17L2 DIAPH3 KCNJ16 OR4S2 RNASEH1 SHLD1 SGK1 ZBTB1 PBRM1 LAMA2 ZNF410 RHOV COQ8B SLC24A3 PIH1D1 MTCL2 NFE2L2 NOMO2 HOXB9 DUSP12 VNN1 ZNF587 PET100 MKI67
OPA3 ATPAF2 NKX3-2 FBXL4 FOXD2 UQCC2 MRPL13 MAPRE1 PAFAH2 ZNF513 BMPR1A TENT4B NUBPL IST1 MRM3 AJAP1 CLSTN2 MTRFR CDK5RAP3 HCCS NPPC YIPF5 REXO2 GPR83 JTB
STOML2 AMH PRKAB2 NDUFA3 OR10J5 PPARGC1A CBLN4 FBLN5 ERICH6B OMA1 AKNA FAM219B TRIT1 RPUSD3 DMAC1 MON2 PRKAR1A HELZ SAFB2 ZNF836 CLPB VNN2 OR2Z1 ANTXRL OR51A2
CATSPERQ MTG1 CMTM8 ATP5MJ HASPIN MRPL1 CDC42EP4 WNT9B C6orf62 SIGLEC6 INHBB COX8A C22orf15 NELL2 ZCCHC7 SPATA31A1 CLDN5 PEAK1 KMT2C CCL3L3 GFM2 MTFMT CEBPB C8G VPS4B
PJA2 ARL1 NDUFA5 MRPL22 PAPOLA FAM78B COA4 TEAD1 OR10K2 C8B PDE12 KRTAP10-11 ILKAP OR52E6 OR10A3 IER3IP1 PRAMEF2 RMND1 THEM4 RDH14 RANBP3 ECSIT THAP12 FASN ARPC1A
RSPH14 TPK1 TMEM11 ACAD9 PIGV PARL CRELD1 NARS2 TRIR ZNF648 SLC35F2 SFTPA2 DNAJA4 TFB1M PUM1 AP5Z1 TECR RHOXF2B PPP2R5C DHX30 HECTD1 ALOX5 SGSM1 FCER2 TMEM181
FH ATP6V0A1 ASPM ZFP91 ZFP37 NDUFS7 NMNAT1 NDUFV2 TMEM242 DSPP MRPL51 ABHD4 FAHD2B ATP1A2 SCO2 TENT5B DDRGK1 PKD2L1 ZNF835 TUBA1A FASTKD5 NDUFA9 CCDC137 TSLIG3B MRM2
MRPL2 HOXB1 PGLYRP4 PML TMEM250 INTS13 MTO1 NOA1 TIMM8A ACSM2B H3C6 AASDHPPT MRPL44 MTFR1 MAL MRPS17 CEP55 COX10 COA3 HTR2A DDX28 SLC12A6 ACADM OR4C11 FAP
UBE2A MTIF3 TSPYL5 ALG10B AP3S1 ZNF827 POLR2M SDHA NDUFAF4 UVRAG UBALD1 ATXN1 OR5P3 KRT6C SCO1 SLC25A51 CACNA1B LOC391003 FCGR2B VPS39 HLA-B DYSF ZNF611 ARF1 TRMT10C
WAPL ACOT11 CDKN2C PHTF2 TMEM151A NOSIP OR14A16 CEP85 KRABD5 MAFK PTCD1 PAK2 PSORS1C1 DRD4 C1orf35 UFC1 NDUFA1
